HOXB13 (homeobox B13) (part 5 of 5)
Homo sapiens, UniBind robust binding sites

Method: ChIP-seq peaks with a well-placed motif match, within 1000 bases of a transcription start site; from most of the collection's experiments

Genes with a site, most supported first, continued:
TSHZ1, LINC01898, ENSG00000266256, ENSG00000276397, AC124254.2, PARD6G-AS1, POLR2E, RPS15, AC012615.1, ABHD17A, DOT1L, PLEKHJ1, SF3A2, MIR6789, SPPL2B, LSM7, THOP1, DOHH, KDM4B, RFX2-AS1, RFX2, ENSG00000280394, INSR, ENSG00000167774, RPS28,
NDUFA7, ZNF317, CDKN2D, RAB3D, TMEM205, ECSIT, ZNF441, ZNF491, AC008543.5, ZNF439, RNA5SP465, ZNF791, ZNF490, WDR83OS, ENSG00000269590, RAD23A, DAND5, NACC1, MIR181D, MIR181C, ADGRE3, ZNF333, OR7C1, AKAP8, AC005785.1,
ENSG00000267135, CYP4F11, FAM32A, AC008764.6, PGLS, PGLS-DT, AC010618.2, COLGALT1, MAP1S, CCDC124, ARRDC2, PGPEP1, FKBP8, TSSK6, NDUFA13, ENSG00000258674, BNIP3P19, BNIP3P20, ENSG00000288815, BNIP3P25, ZNF493, ZNF429, BNIP3P31, AC025811.1, SLC25A1P5,
AC005381.1, NUDT19, ENSG00000267475, TDRD12, AC008736.2, GARRE1, AC010504.1, PDCD2L, LOC124904695, AC020910.2, ENSG00000269811, ENSG00000279971, HAUS5, HAUS5-DT, ARHGAP33, APLP1, RN7SL402P, ZNF529, ZNF529-AS1, ZNF567, ENSG00000225975, ZNF527, ZNF573, ENSG00000267422, AC011479.4,
MAP4K1, EIF3K, AC022144.1, HNRNPL, EID2B, ENSG00000269584, AC005393.1, ZNF780A, AC005614.1, ENSG00000269749, CCNP, PLD3, C19orf47, SHKBP1, NUMBL, EGLN2, B9D2, TMEM91, RPS19, DEDD2, GSK3A, ENSG00000279539, PAFAH1B3, PRR19, MEGF8,
ZNF576, IRGQ, SRRM5, ZNF428, ZNF221, ZNF230, ZNF230-DT, ZNF227, ZNF112, CEACAM22P, ENSG00000224366, CEACAM16-AS1, POLR1G, EML2, ENSG00000279407, AC008622.2, AP2S1, NPAS1, NAPA, RN7SL322P, NOP53, PLA2G4C, SULT2B1, AC022154.1, BCAT2,
PPP1R15A, NUCB1, DHDH, FTL, SNRNP70, MED25, PTOV1, PTOV1-AS1, VRK3, ZNF473, ENSG00000287001, KCNC3, C19orf48P, CTU1, LINC01872, ENSG00000268595, ZNF649, ZNF766, ZNF528, ZNF528-AS1, ZNF28, ZNF468, ZNF160, ZNF331, ENSG00000270347,
SEPTIN7P8, ENSG00000238150, CNOT3, LENG1, AC245884.10, ENSG00000267265, AC010327.7, KMT5C, AC020922.4, UBE2S, AC008735.2, AC006116.5, ZSCAN5A-AS1, ZNF582, ZNF582-DT, DUXA, ENSG00000279541, ZNF773, ZNF530, ENSG00000268750, ZSCAN22, LOC105372480, TRIM28, RN7SL525P, TMEM18,
TMEM18-DT, MYT1L, LINC01250, ADI1, RNASEH1, RNASEH1-DT, ENSG00000286905, LINC01249, ENSG00000230515, LOC101929510, ID2-AS1, ENSG00000243491, MIR4429, LOC124906141, LOC105373432, RNU6-1288P, RNU5E-7P, RN7SL104P, AC130710.1, WDR35, WDR35-DT, LAPTM4A, ENSG00000223734, ENSG00000234207, ENSG00000235497,
RN7SL610P, FKBP1B, TP53I3, ITSN2, CENPO, PTRHD1, ASXL2, ENSG00000217718, HADHA, ENSG00000286707, ADGRF3, RPL37P11, CENPA, ENSG00000145835, AGBL5, AGBL5-AS1, SLC5A6, ATRAID, MPV17, PPM1G, KRTCAP3, IFT172, MRPL33, WDR43, RNA5SP90,
BIRC6, ENSG00000223951, RASGRP3, FEZ2, ENSG00000290100, ENSG00000235848, RPL7P12, RPS13P3, ENSG00000252804, DYNC2LI1, RNU6-1048P, PPM1B, ENSG00000273106, ENSG00000285542, CAMKMT, SIX3, SIX3-AS1, RN7SL414P, ENSG00000228481, EPAS1, PIGF, MSH2, NME2P2, NRXN1-DT, EML6,
RPS27A, CLHC1, MTIF2, CCDC88A, EFEMP1, LOC644456, ENSG00000289529, AHSA2P, USP34, USP34-DT, XPO1, AC107081.2, AC107081.4, RN7SL51P, PELI1, LINC00309, RPL23AP37, LINC02579, RPS10P9, LINC02245, SLC1A4, LINC01829, AC017083.1, ANXA4, MXD1,
LINC01816, SNRPG, FBXO41, ALMS1, ENSG00000285068, STAMBP, DGUOK-AS1, RTKN, DOK1, M1AP, SEMA4F, LINC01293, ENSG00000226247, LINC01851, MTND4P25, AC098817.1, ENSG00000290085, RETSAT, SH2D6, PARTICL, TMEM150A, RNU1-38P, REEP1, EIF2AK3, EIF2AK3-DT,
ENSG00000259848, ENSG00000287362, ZNF514, ZNF2, ENSG00000289685, ENSG00000291126, SNRNP200, NCAPH, COX5B, AC079447.1, C2orf15, REV1, RPL31, AC016738.1, TBC1D8, IL1R1, AC068057.1, UXS1, ENSG00000213295, CD8B2, AC005040.2, LINC01886, ENSG00000235325, LIMS1, TTL,
AC012442.2, LINC01191, RPSAP23, LOC102723413, PTPN4, EPB41L5, AC010976.1, WDR33, LINC02572, ENSG00000286957, CCDC74B, SMPD4, MZT2B, ENSG00000234398, RPL19P4, AMER3, ENSG00000232503, BNIP3P46, NCKAP5, MGAT5, AC013265.1, TEX41, ENSG00000279876, AC079248.1, ENSG00000198526,
ENSG00000232238, AC105402.4, LYPD6, MMADHC, MMADHC-DT, ENSG00000270776, ENSG00000287048, AC096589.1, CCDC148, ENSG00000289488, MARCHF7, RBMS1, LINC01806, LOC101929532, IFIH1, SCN1A, ENSG00000236107, BBS5, ENSG00000251569, SSB, METTL5, GAD1, ENSG00000288958, ITGA6, LOC100289479,
LINC01960, SP9, GPR155, ENSG00000226853, CHN1, ATP5MC3, MTX2, LOC105373757, AC074286.1, IFT70B, IFT70A, PDE11A, CHROMR, ENSG00000287149, AC009478.1, SCHLAP1, UBE2E3, DNAJC10, DUSP19, ITGAV, TFPI, WDR75, ENSG00000288866, ANKAR, MSTN,
GLS, STAT1, MYO1B-AS1, NABP1, ENSG00000288900, SLC39A10, STK17B, RNU1-133P, CFLAR, TMEM237, AC007279.2, NOP58, BMPR2, AC064836.3, ABI2, RAPH1, PARD3B, RPL27P8, INO80D, RNU6-360P, C2orf80, RPSAP27, H3P9, AC019185.2, CPS1-IT1,
IKZF2, SPAG16, ENSG00000288791, ENSG00000233143, USP37, CNOT9, RNF25, STK36, NHEJ1, ANKZF1, ATG9A, CHPF, TMEM198, AC019211.1, EPHA4, AC079834.2, ENSG00000233751, ENSG00000226539, CUL3, IRS1, AC010735.2, AGFG1, MIR5703, RNU6-613P, TRIP12,
GPR55, ARMC9, NUCLEOLIN, RPL21P35, PTMA, ENSG00000289018, PDE6D, SCARNA6, ENSG00000231032, LOC124900521, AC145625.2, KIF1A, MTERF4, ENSG00000289253, ING5, RTP5, ENSG00000233806, ENSG00000244528, DEFB129, NRSN2, NRSN2-AS1, FAM110A, PSMF1, AL110114.1, RNU6-917P,
PDYN-AS1, STK35, EBF4, ENSG00000289183, DNAAF9, SPEF1, PRND, AL096799.1, LINC01428, ENSG00000182621, ANKEF1, RPL23AP6, JAG1, ENSG00000230990, BTBD3, TASP1, DSTN, RRBP1, OVOL2, DTD1, NAA20, CFAP61, CRNKL1, AL049648.1, KIZ,
LOC107985432, AL049594.1, RNU6-1257P, ENTPD6, MCTS2, ENSG00000286311, LOC101929698, MAPRE1, C20orf144, CHMP4B, ZNF341-AS1, CDC42P1, PIGU, ROMO1, NFS1, AAR2, SAMHD1, RBL1, AL136172.1, SNHG17, SNORA71A, RPS3P2, AL133419.1, ZHX3, LPIN3,
CHD6, ENSG00000237555, SRSF6, ENSG00000288000, OSER1, SDC4, TP53TG5, UBE2C, ACOT8, ZSWIM3, PCIF1, AL162458.1, ZNF335, SLC35H1, LOC124904917, AL133520.1, ENSG00000289848, NCOA3, KCNB1, SLC9A8, UBE2V1, CEBPB-AS1, PTPN1, TSHZ2, AL109930.1,
AL133335.1, AURKA, CSTF1, RTF2, PRELID3B, MTG2, AL357033.1, SLCO4A1-AS1, ENSG00000233838, RTEL1, LINC01667, RN7SL52P, RBM11, SAMSN1-AS1, AJ009632.2, USP25, RNU6-426P, AP001172.2, MIRLET7C, CXADR, AP000431.2, ENSG00000229336, RNU6-772P, MIR6130, MRPL39,
ATP5PF, GABPA, ENSG00000235514, AP001439.1, AP001599.1, AP001604.1, LINC01673, RWDD2B, KRTAP27-1, KRTAP13-2, ENSG00000235312, ENSG00000218125, AP000255.1, MIS18A-AS1, CFAP298, CFAP298-TCP10L, EPCIP, LINC00945, OLIG1, AP000282.1, ENSG00000223799, IL10RB, DONSON, ENSG00000249209, LOC124905013,
ENSG00000288711, LINC01436, ENSG00000189089, SETD4, ENSG00000236677, CBR1, ENSG00000289001, CHAF1B, HLCS-AS1, AP001412.1, ETS2, PSMG1, SH3BGR, MIR6508, DSCAM, FAM3B, WDR4, NDUFV3, ENSG00000213440, ITGB2, AL844908.2, LOC124905166, BNIP3P2, NF1P6, ADA2,
ENSG00000260924, ENSG00000289481, CLDN5, TBX1, DGCR8, AC007731.3, TMEM191A, CRKL, YDJC, YPEL1, ENSG00000233720, ENSG00000253822, IGLV3-21, MIF, ENSG00000206090, SNRPD3, GUCD1, GGT1, KIAA1671, KIAA1671-AS1, CRYBB2P1, AL008721.2, LINC02559, RNU6-331P, MTMR3,
MTFP1, RPL13AP26, OSBP2, DRG1, PISD, ENSG00000227813, ENSG00000237439, RTCB, MTCO2P20, MTCO1P20, APOL2, MPST, TST, ENSG00000272694, GGA1, SUN2, DNAL4, AL022318.1, RPS19BP1, RANGAP1, TEF, TOB2, ENSG00000289841, SNU13, C22orf46P,
ENSG00000184068, SREBF2, NAGA, Z99716.2, LINC01315, TSPO, PARVB, SIRAL2, MIR4762, LINC01310, CHL1-AS1, LINC01266, AC034195.1, ITPR1-DT, AC026202.2, AC026202.3, YWHAQP10, GRM7-AS3, AC066585.1, AC077690.1, OXTR, THUMPD3, AC026191.1, TADA3, ARPC4,
ARPC4-TTLL3, ENSG00000291078, LINC00852, MKRN2OS, AC093496.1, SLC6A6, AC087591.1, MRPS25, COLQ, PLCL2, SATB1, ENSG00000228956, RNU6-138P, PP2D1, RNU6-815P, AC099753.1, ENSG00000223791, NR1D2, NKIRAS1, ENSG00000265028, OXSM, ENSG00000271943, RBMS3-AS2, LINC01985, GPD1L,
RPL36AP17, PLCD1, EXOG, CX3CR1, ENTPD3, ZNF619, ZNF620, CTNNB1, ENSG00000273291, GASK1A, POMGNT2, RN7SL517P, ENSG00000234617, ENSG00000186448, ENSG00000233509, ENSG00000236869, ZNF501, LOC124906378, ENSG00000232455, LIMD1, LINC02009, LRRC2-AS1, SNORD13P3, SMARCC1, CCDC51,
TMA7, TREX1, NCKIPSD, ARIH2, ARIH2OS, GPX1, DAG1, RNF123, MST1, UBA7, RBM5, TMEM115, IQCF5, GLYCTK, PHF7, RFT1, LOC124900563, ENSG00000240708, RNU6-1181P, DNAH12, DENND6A, DENND6A-DT, PDHA1P1, DNASE1L3, PDHB,
PTPRG, RPL10AP6, C3orf49, PSMD6, ADAMTS9-AS1, ADAMTS9-AS2, KBTBD8, AC020655.1, SUCLG2, SUCLG2-DT, TMF1, UBA3, LMOD3, PPP4R2, RNU6-1270P, LINC02018, AC117461.1, ENSG00000243877, ENSG00000242828, GBE1, LOC124906381, PROS1, RIOX2, OR5AC1, ENSG00000232535,
AC078828.1, TBC1D23, AC129803.1, TOMM70, LNP1, SENP7, TRMT10C, RNY1P12, LOC124900556, ENSG00000276763, C3orf52, RMP64, LOLI1, USF3, ENSG00000239280, DRD3, ENSG00000241295, GAP43, AC092468.1, LINC00901, ENSG00000274732, POGLUT1, COX17, GSK3B, GSK3B-DT,
RN7SL397P, AC072026.2, ENSG00000242531, WDR5B-DT, ZNF148, ENSG00000289324, ZXDC, PRR23E, ENSG00000288769, SEC61A1, RUVBL1-AS1, RAB7A, ISY1, ISY1-RAB43, ENSG00000288996, ENSG00000241673, EFCAB12, AC130888.1, RN7SKP212, LOC100420298, RNU6-726P, CDV3, ENSG00000288700, MRAS, FOXL2,
FOXL2NB, MRPS22, AC024933.1, SLC25A36, RASA2-IT1, XRN1, RPL8P3, ENSG00000241592, U2SURP-AS1, AC018450.1, SLC9A9, DIPK2A, LINC02032, AC092979.1, HPS3, TM4SF18, TM4SF4, ENSG00000244265, P2RY12, ENSG00000239941, ENSG00000279305, SLC33A1, ENSG00000284952, LOC105374174, ENSG00000227709,
LINC00886, ENSG00000230457, ENSG00000239706, LINC00881, AC092944.1, GFM1, LXN, ENSG00000243675, SCHIP1, IFT80, SMC4, TRIM59, ENSG00000244009, NMD3, LINC02067, AC131211.1, ZBBX, SERPINI2, AC079822.1, ENSG00000206120, RPL21P43, ENSG00000241383, LRRIQ4, PHC3, AC073288.2,
ENSG00000279673, NCEH1, AC108667.2, RNU6-1233P, RNA5SP147, LINC02015, AC007823.1, AC007620.2, ENSG00000272660, FXR1, AC021055.1, MCCC1, ABCC5, AP2M1, FAM131A, VPS8, IGF2BP2-AS1, KNG1, ADIPOQ, FLJ42393, TPRG1, ENSG00000227971, RNU6-1109P, GMNC, AC026320.1,
LINC02028, ENSG00000233058, XXYLT1, RNU6ATAC24P, ZDHHC1P1, NCBP2, RNU6-821P, ENSG00000290937, MAEA, UVSSA, AC147067.1, TACC3, TMEM129, SLC75A1, ENSG00000249673, RGS12, STX18, STX18-AS1, BLOC1S4, TBC1D14, ACOX3, FAM86MP, AC105916.1, ENSG00000250074, HS3ST1,
ENSG00000287778, RNU6-578P, ENSG00000286280, MED28, MED28-DT, FAM184B, ENSG00000279918, RNU6-420P, SLC34A2, SMIM20, LOC124900885, AC104071.1, LOC651644, RPL21P45, TLR6, FAM114A1, MIR574, TMEM156, UBE2K, RNU6-836P, APBB2, AC106052.1, LOC105374428, SHISA3, KCTD8,
ENSG00000248987, RNU6-412P, AC107398.3, LOC124900886, USP46, SNORA26, DANCR, LOC107986281, MIR4449, SRD5A3, ENSG00000288695, AC022267.1, NOA1, LINC02380, RNU6-1325P, LOC101927237, LOC124900175, TMPRSS11B, ENSG00000289942, TMPRSS11E, LOC100422189, ENSG00000248547, AC021146.12, SULT1D1P, HTN1,
AMBN, JCHAIN, UTP3, DCK, CXCL8, PARM1, STBD1, ENSG00000289515, SHROOM3, ENSG00000233860, SOWAHB, SEPTIN11, ENSG00000289586, CNOT6L, OR7E94P, ENSG00000290776, ENSG00000248408, ENSG00000284516, AC067942.4, LIN54, AFF1, C4orf36, HSD17B11, IBSP, AC131944.1,
PYURF, PIGY, PIGY-DT, HERC3, FAM13A, LOC105377329, AC105445.1, CCSER1, SMARCAD1, SMARCAD1-DT, AC108515.1, STPG2, ENSG00000251523, AC019131.1, C4orf17, NFKB1, CISD2, CENPE, CXXC4-AS1, ENSG00000216425, GSTCD, INTS12, DKK2, AC096564.2, HADH,
LEF1, RPL34, RPL34-DT, GAR1, GAR1-DT, RRH, MIR302C, MIR302D, MIR367, MIR302A, MIR302B, ENSG00000251308, TRAM1L1, LINC02263, NDST3, PRSS12, SYNPO2, AC097173.2, MAD2L1, ENSG00000250938, KIAA1191P1, CCNA2, AC053545.1, AFG2A, AC093821.1,
LOC124900775, HSPA4L, PLK4, RNU6-506P, NAA15, ENSG00000145391, AC112236.2, USP38-DT, SMARCA5, ENSG00000245112, HHIP-AS1, SLC10A7, RPS3A, ENSG00000251455, GATB, MND1, GUCY1A1, GUCY1B1, GASK1B-AS1, TMA16, RNU6-284P, APELA, FAM218A, TLL1, SPOCK3,
NEK1, ENSG00000229204, AC079768.4, LINC02268, HPGD, ENSG00000251584, SPCS3, SPCS3-AS1, ENSG00000289149, RNU1-45P, WWC2-AS1, TRPC6P7, PDLIM3, LTO1P1, MTNR1A, ENSG00000272297, FAT1, AC010634.1, AC012640.1, MARCHF6-DT, LINC01194, LOC105374655, ENSG00000287581, OTULIN, OTULIN-DT,
ENSG00000272057, UQCRBP3, ENSG00000250448, ZNF622, ENSG00000289112, RETREG1, RNA5SP179, ENSG00000248337, H3Y1, ENSG00000248693, ENSG00000279531, ENSG00000230571, AC113355.1, PURPL, RNU6-363P, AC022447.2, SUB1, ENSG00000250672, TARS1, ENSG00000249572, ENSG00000271874, TTC23L, TTC23L-AS1, PRLR, NADK2-AS1,
NADK2, RANBP3L, SLC1A3, WDR70, DAB2, ENSG00000289699, RNU1-150P, PRKAA1, ENSG00000288911, AC034222.2, FBXO4, ENSG00000251131, HMGCS1, ENSG00000271455, LINC02106, ENSG00000288539, AC008966.2, MOCS2, MOCS2-DT, CDC20B, MIR449C, MIR5687, PLPP1, AC008914.1, LOC101928505,
LINC02101, ZSWIM6, ENSG00000288936, ENSG00000251682, KIF2A, ENSG00000288643, RN7SL169P, ENSG00000248288, ENSG00000253801, AC010280.1, LOC124900198, ENSG00000249352, SLC30A5, CCNB1, AC010273.2, MARVELD2, BDP1, LINC02230, ENSG00000288883, F2RL1, HOMER1, LOC124901013, MSH3, DHFR, ENSG00000251450,
ENSG00000280009, TMEM161B-DT, MEF2C-AS2, LOC102724637, POLR3G, MBLAC2, ADGRV1, RNU4-90P, AC123595.1, AC123595.2, AC093298.2, MIR2277, ENSG00000287447, MCTP1, FAM81B, YTHDF1P1, RGMB, RGMB-AS1, ENSG00000249515, ENSG00000250391, PAM, GIN1, NUDT12, ENSG00000251204, RACK1P1,
ENSG00000248867, SLC25A46, STARD4, ENSG00000224032, SNORA13, ENSG00000249947, AC008494.2, CCDC112, CMC1P2, LINCADL, SEMA6A, SEMA6A-AS2, RPS17P2, LOC124901051, LOC102467226, SRFBP1, ENSG00000249950, LMNB1, SELENOTP2, AC010424.3, ENSG00000250329, ISOC1, RNU7-53P, ENSG00000273217, ENSG00000279584,
SLC22A5, MIR3936HG, IL5, RNA5SP192, AFF4, AFF4-DT, RPS13P6, SAR1B, CAMLG, TXNDC15, SLC25A48, CTB-1I21.1, PKD2L2, ENSG00000250159, RNU6-1148P, CDC23, GFRA3, ENSG00000120709, CDC25C, ENSG00000289155, SNORD63, HSPA9, CTNNA1, CTNNA1-AS1, MATR3,
DNAJC18, HBEGF, LOC124900208, PCDHB3, PCDHB4, PCDHB6, PCDHB16, ENSG00000279068, PCDHB9, PCDHB14, ENSG00000279983, PCDHGC3, NDFIP1, SPRY4, SH3RF2, GRXCR2, JAKMIP2, AC011352.1, AC011352.3, C5orf46, SPINK9, MIR145, CSNK1A1, AC022100.1, PDE6A,
IRGM, ZNF300P1, AC011374.1, LINC01933, GEMIN5, ENSG00000254246, SOX30, C5orf52, ENSG00000244331, LINC02202, UBLCP1, ENSG00000288764, ATP10B, AC011363.1, ARL2BPP5, ENSG00000254186, NUDCD2, RN7SKP60, ENSG00000229119, RANBP17, BOD1, RPL12P22, MSX2, N4BP3, AC136628.1,
HMGB3P22, MRNIP, MRNIP-DT, MIR340, ENSG00000278965, LINC01962, ENSG00000287293, MIR3691, AL158817.1, BLOC1S5, BLOC1S5-TXNDC5, SLC35B3, ENSG00000181355, TFAP2A-AS2, TFAP2A, GCNT2, AL445430.2, AL353152.1, STMND1, RPL5P20, ENSG00000289981, NRSN1, GPLD1, LINC02828, ENSG00000288851,
GMNN, SCGN, ENSG00000290217, SLC17A2, H3C1, H3C2, H2AC6, H2BC4, ENSG00000291336, ENSG00000289117, ENSG00000291338, ENSG00000216331, H2BC7, H1-3, H2BC9, H3C7, BTN3A1, HCG11, ZNF322, VN1R13P, H2BC12, MIR3143, H2AC12, H4C11, H3C11,
H4C13, LOC124901506, ZSCAN9, PGBD1, ENSG00000286819, Z98745.2, SCAND3, SCAND3-AS1, OR14J1, ENSG00000251608, HLA-F, RPP21, HLA-E, PRR3, GNL1, FLOT1, IER3, ENSG00000272273, DDR1, HCG27, AL662844.4, USP8P1, HLA-B, AL671883.3, DDX39B,
DDX39B-AS1, LY6G5C, ABHD16A, SLC44A4, EHMT2-AS1, HLA-DMB, ILRUN, ILRUN-AS1, ARMC12, ENSG00000232909, SRPK1, MAPK14, MAPK13, MTCH1, RN7SL285P, BTBD9-AS1, BTBD9, DAAM2, LRFN2, CCND3, UBR2, BICRAL, CNPY3, ENSG00000287825, PPP2R5D,
PPP2R5D-DT, AL136304.1, RN7SL403P, PTK7, TTBK1, ABCC10, HSP90AB1, AARS2, CDC5L, SUPT3H, ENPP5, PLA2G7, ANKRD66, ENSG00000270761, ENSG00000217631, ENSG00000279127, AL359458.1, CILK1, MIR5685, BAG2, RAB23, LINC00680, LOC101927293, ENSG00000283352, EYS,
LMBRD1, FAM135A, FAM135A-AS1, SDHAF4, OGFRL1, LINC00472, ENSG00000226840, MTO1, ENSG00000229862, MYO6, AL359715.3, SNAP91, ENSG00000220291, SLC35A1, CNR1, CASP8AP2, AL080284.1, AL138731.1, EPHA7, ENSG00000289081, AL033379.1, FAXC, COQ3, CCNC, ENSG00000216378,
RNU6-897P, LIN28B, LIN28B-AS1, ENSG00000290011, POPDC1, POPDC3, ENSG00000289020, RNU6-1299P, RNU6-1144P, ENSG00000287044, ARMC2, SESN1, MICAL1, TRAF3IP2, FYN, ENSG00000237234, HDAC2, ENSG00000287933, NT5DC1, LOC124901385, TSPYL4, ENSG00000234117, MCM9, AL137009.1, MIR548B,
TBC1D32, ENSG00000277408, ENSG00000285691, NCOA7-AS1, RPL5P18, RPL17P23, MTCL3, ENSG00000255330, AL034349.1, RNU6-861P, ENSG00000226149, ENPP1, TAAR5, SLC18B1, RPS12, SNORD101, SNORA33, SNORD100, TBPL1, SLC2A12, LOC124901405, AL023693.1, AHI1, AHI1-DT, PEX7,
IL20RA, ENSG00000218499, AL031772.1, ENSG00000287820, RPS3AP24, ENSG00000232618, PLAGL1, ENSG00000289850, RAB32, UST, ENSG00000236591, ENSG00000219487, GINM1, ENSG00000220848, AL078581.2, NUP43, ULBP1, RGS17, CNKSR3, LOC101928868, SCAF8, SYNJ2, FNDC1-IT1, WTAP, LPA,
LOC112267969, PACRG, PACRG-AS2, LINC02487, CTAGE13P, ENSG00000226445, ERMARD, DYNLT2, AL596442.2, PDCD2, PDGFA-DT, PSMG3, MAD1L1, NUDT1, MIR4648, AC072054.1, EIF2AK1, USP42, RPSAP73, COXFA4, AC007029.1, SCIN, LOC107986768, AC011287.2, ANKMY2,
RAD17P1, POLR1F, MACC1-OT1, ASS1P11, ENSG00000234513, CCDC126, ENSG00000234922, LINC02981, AC004080.17, PRR15, ENSG00000223813, ENSG00000227014, ENSG00000283618, MTURN, GARS1, BBS9, ENSG00000228015, ENSG00000287249, LINC03013, LOC105375233, LOC124900242, GPR141, ENSG00000290149, EPDR1, TRGC2,
TRGVB, TRGV5, TRG-AS1, MPLKIP, SUGCT, SUGCT-AS1, C7orf25, UBE2D4, POLD2, YKT6, LINC03209, TTC4P1, AC004870.2, DDX43P2, VSTM2A, LANCL2, CCT6A, PSPH, SUMF2, AC091685.1, ENSG00000289108, ENSG00000282381, RSL24D1P3, ENSG00000229886, RNU6-1254P,
PMS2P4, LOC100419458, AUTS2, CT66, SBDSP1, LAT2, HSPB1, PTPN12, RPL13AP17, MAGI2, RNU6-530P, ENSG00000287488, RPL10P11, ENSG00000223514, ENSG00000230617, RUNDC3B, DPY19L2P4, CFAP69, ENSG00000289836, CLDN12, ENSG00000273299, FZD1, MTERF1, LOC112267986, CYP51A1,
VPS50, COL1A2, PPP1R9A, PON1, ENSG00000232032, CCZ1P1, RNU6-393P, BUD31, ZNF394, ZKSCAN5, ENSG00000273407, TRIM4, AZGP1P1, ZKSCAN1, ZNF3, ENSG00000184414, ENSG00000289886, MOSPD3, SLC12A9, SLC12A9-AS1, IFT22, LINC01007, ENSG00000290830, MIR548O, RPL7AP39,
FBXL13, ARMC10, NAPEPLD, DPY19L2P2, ORC5, RNU6-1322P, PUS7, RINT1, EFCAB10, RPL3P8, LRRN3, ZNF277, LSMEM1, ENSG00000225358, TMEM168, TFEC, ENSG00000231210, CAPZA2, MIR6132, CTTNBP2, KCND2, ENSG00000234927, CPED1, WNT16, ENSG00000225795,
NDUFA5, ASB15, WASL, LOC105375483, LINC03043, LOC100420864, ZNF800, SND1, ENSG00000240790, MIR129-1, RBM28, ENSG00000275106, TNPO3, RNY1P11, RPS14P10, RPS15AP23, AC009276.1, AGBL3, TRIM24, LOC124900246, ZC3HAV1, RAB19, DENND2A, DENND11, CASP2,
ENSG00000231840, ENSG00000272619, ENSG00000274127, AC006974.2, ZNF786, ZNF746, SSPOP, ATP6V0E2, ATP6V0E2-AS1, ZNF775, AOC1, FASTK, AC093726.2, LOC105375587, EN2, EN2-DT, RPS27AP12, ZNF596, ENSG00000223508, ENSG00000288985, ENSG00000283576, AC027251.1, LOC124900260, ENSG00000273876, FAM66B,
LINC02950, CLDN23, ERI1, PPP1R3B, ENSG00000248538, DEFB134, DLC1, FGL1, INTS10, AC021613.1, DMTN, PPP3CC, RN7SL303P, TNFRSF10C, MIR6841, ENSG00000253670, BNIP3L, SDAD1P1, AC090150.2, EXTL3, RPL36AP32, AC131254.2, MBOAT4, UBXN8, AC067838.1,
POFUT3, AC090993.1, KCNU1, ENSG00000233170, PLPBP, AP006545.2, BAG4, LSM1, TACC1, ENSG00000254067, SIRLNT, GOLGA7, KAT6A, SMIM19, AC091163.1, AC120036.5, ATP6V1G1P2, ENSG00000248347, AC024451.4, MCM4, ENSG00000289275, ENSG00000253702, PPDPFL, ENSG00000253810, AC023762.1,
ENSG00000254358, ENSG00000254225, LINC02984, RGS20, RNA5SP265, RPS20, SNORD54, ENSG00000253603, LINC00968, BPNT2, RNU6-596P, ENSG00000253821, AC092819.2, UBXN2B, NSMAF, ENSG00000251396, AC091173.1, TTPA, CSPP1, COPS5, RNA5SP268, EYA1, ENSG00000278193, ENSG00000253273, JPH1,
GDAP1, MIR2052HG, PI15, ZC2HC1A, ENSG00000286675, IL7, ENSG00000285744, LOC101927040, MRPS28, RN7SL41P, ENSG00000260317, SLC10A5P1, IMPA1, CHMP4C, SNX16, LINC02235, AC015522.1, RALYL, LOC100422614, CA13, DECR1, NECAB1, MIR4661, IRF5P1, MIR8084,
AC120053.1, RBM12B, RBM12B-AS1, RPL34P18, NDUFAF6, AC083836.1, AP003465.2, UQCRB, UQCRB-AS1, MTERF3, AP003117.2, ENSG00000270861, SPAG1, ANKRD46, AC027373.1, AP001208.1, GRHL2, GRHL2-DT, ENSG00000289048, NCALD, MIR5680, ENSG00000253633, ENSG00000250684, ENSG00000253669, ENSG00000289653,
CTHRC1, AC012213.2, ENSG00000253582, AP000428.1, EMC2, AC022634.2, LOC101927413, SYBU, ENSG00000253434, AC103993.1, LOC124902005, DSCC1, HAS2, AC100872.2, MIR548AA1, MIR548D1, AC090198.1, ENSG00000229140, CYRIB, ENSG00000253720, ASAP1, DPPA3P7, MTCO1P49, MTND2P7, ENSG00000279518,
ENSG00000279766, ENSG00000280326, SLC45A4, ENSG00000254183, LY6S-AS1, PYCR3, GFUS, EXOSC4, AC109322.1, MIR6847, ENSG00000290230, ZNF517, ZNF16, AL161725.2, RPS6P11, MTND1P11, INSL6, INCR1, RANBP6, RPL23AP57, ENSG00000288042, DMAC1, AL161449.2, AL162386.2, LINC01235,
RPL3P11, ENSG00000288876, AL159169.3, ZDHHC21, AL512643.2, ENSG00000214110, PSIP1, ADAMTSL1, AL161909.2, RPS6, SLC24A2, IFNW1, IFNA14, IFNA5, AL157937.1, ENSG00000279256, PLAA, LINGO2, RNA5SP281, ANKRD18B, DCAF12, IL11RA, VCP, RUSC2, GBA2,
RGP1, AL133410.2, SPAG8, SPAAR, CLTA, LOC105376030, AL512604.3, EBLN3P, LOC105376034, FBXO10, EXOSC3, ALDH1B1, ENSG00000291061, ENSG00000180071, ENSG00000234680, FRG1HP, ENSG00000224537, ENSG00000236252, ENSG00000267085, TMEM252, TMEM252-DT, RNU6-820P, RNU2-5P, SMC5, ENSG00000268364,
KLF9, ABHD17B, C9orf85, C9orf57, ENSG00000286823, LOC101927358, TRPM6, CARNMT1, NMRK1, OSTF1, PCSK5, RPL21P84, CEP78, ENSG00000289440, PSAT1, ENSG00000186940, TLE1-DT, AL162726.1, RASEF, FRMD3-AS1, LOC101927575, NTRK2, UBE2V1P10, AL354897.1, DAPK1-IT1,
CTSL, ENSG00000287750, SPIN1, LOC124902204, S1PR3, ENSG00000278382, AL162585.1, AUH, OMD, MIR4670, BICD2, RNU6-714P, FGD3, MIRLET7A1HG, AOPEP, AL157936.1, ENSG00000229345, ENSG00000159712, TDRD7, AL512590.3, TRMO, AL499604.1, TRIM14, TBC1D2, AL359710.1,
ERP44, MSANTD3, ZNF189, MRPL50, GRIN3A, ENSG00000235901, OR13C5, OR13C2, FKTN, FKTN-AS1, MIR8081, RAD23B, ENSG00000226825, RNU6-492P, ENSG00000231293, TMEM245, FRRS1L, RNU6-984P, MTND2P11, PTBP3, CDC26, WDR31, KIF12, ENSG00000234692, ASTN2-AS1,
LOC102724929, PSMD5, RN7SL181P, ENSG00000225078, GOLGA1, ENSG00000214761, AL589923.1, AL445222.1, SH2D3C, CDK9, TMSB4XP4, ODF2, SPOUT1, ENSG00000204055, ENSG00000179082, LOC124900275, PTGES, C9orf78, ENSG00000224988, AL136141.1, ABL1, LOC128092248, NUP214, MED27, BARHL1,
WDR5, ENSG00000273249, BX649601.1, OLFM1, INPP5E, DIPK1B, MT-ND1, MT-TL1, MT-TI, MT-ND3, MT-ND4, MT-TG, MT-TR, MT-ND4L, MT-ND6, MT-CYB, MT-TE, MT-TT, MT-TP, PPP2R3B, AL732314.6, CD99P1, MIR6089, LINC03112, ARSD,
PNPLA4, ENSG00000285679, AC003685.1, FAM9CP1, MRPL35P4, TLR7, ENSG00000289959, TCEANC, ENSG00000288680, CTPS2, ENSG00000222736, ENSG00000288832, PHEX, KLHL15, EIF2S3, ZFX-AS1, ENSG00000289472, POLA1, SCARNA23, ENSG00000214111, AC112495.1, ENSG00000271136, ENSG00000233880, AL121578.3, RPGR,
ENSG00000238123, CASK, MAOA, NDP, RPSAP61, ENSG00000214009, ENSG00000188459, ZNF630, AC244636.3, PRAF2, WDR45, KANTR, MAGED2, VCF2, MAGEH1, MIR4536-2, MIR4536-1, ARHGEF9, YIPF6, ENSG00000289038, EDA, TAF1, RNU1-112P, ATRX, APOOL,
MIR361, CHM, TPMTP4, CPXCR1, AL022151.1, DIAPH2-AS1, NOX1, CENPI, CNEP1R1P1, MORF4L2, ENSG00000231154, TBC1D8B, RBM41, ENSG00000289923, MID2, GNG5B, AMOT, ENSG00000236080, STEEP1, UBE2A, ENSG00000290163, UPF3B, RNU7-68P, OCRL, ENSG00000225046,
FIRRE, LINC00629, HTATSF1, MTMR1, VMA21, AF274853.1, GAB3, MPP1, ZNF622P1, EEF1A1P31, FUNDC2, RPS4Y1, AC006040.1, LINC00278, ENSG00000233070, RBMY2KP, RBMY2MP, ENSG00000114374, DDX3Y, TMSB4Y, ENSG00000290853
